type II oncostatin-M receptor complex
Mus musculus, Gene Ontology annotations

A heterodimeric receptor for the cytokine LIF (leukemia inhibitory factor). In humans the receptor complex is made up of the gene products gp130 and LIFR.

Identifier: GO:0140370
Synonyms: leukemia inhibitory factor receptor complex
Parent terms: is a plasma membrane signaling receptor complex
Aspect: cellular component
Evidence codes: IEA electronic annotation; ISO sequence orthology

Genes annotated directly (2):
- Il6st (interleukin 6 signal transducer): part of, IEA; ISO
- Lifr (LIF receptor alpha): part of, IEA; ISO
